Signature: Stomach_Yu04_9genes
Species: Homo sapiens
Database: GeneSigDB
Description: Table 3 Up-regulated and down-regulated genes
Tissue: Stomach
Study organism: Human
Platform: affy_U133A
Source paper: PMID 15832406, Table31

Genes (9):
DDX21, OGN, CDYL, FOXM1, DHX8, LDLR, H4C12, TBL3, AKR1D1
